# branching morphogenesis of an epithelial tube

Organism: Bos taurus
Source: Gene Ontology annotations
Aspect: biological process
Evidence codes: IEA electronic annotation; ISS sequence or structural similarity

The process in which the anatomical structures of branches in an epithelial tube are generated and organized. A tube is a long hollow cylinder.

Genes annotated directly (3):
- MMP14 (matrix metallopeptidase 14): involved in, ISS
- NKX3-1 (NK3 homeobox 1): involved in, ISS
- PAK1 (p21 (RAC1) activated kinase 1): involved in, ISS

Genes annotated directly: involved in, IEA (5):
- FGF10 (fibroblast growth factor 10)
- MET (MET proto-oncogene, receptor tyrosine kinase)
- MKS1 (MKS transition zone complex subunit 1)
- PKD1 (polycystin 1, transient receptor potential channel interacting)
- RASIP1 (Ras interacting protein 1)

Further genes annotated to more specific terms (19):
- BMP4 (bone morphogenetic protein 4)
- CITED1 (Cbp/p300 interacting transactivator with Glu/Asp rich carboxy-terminal domain 1)
- CTSH (cathepsin H)
- EDNRA (endothelin receptor type A)
- ENG (endoglin)
- FGF1 (fibroblast growth factor 1)
- FGF2 (fibroblast growth factor 2)
- GDF2 (growth differentiation factor 2)
- HOXA11 (homeobox A11)
- HS3ST3A1 (heparan sulfate-glucosamine 3-sulfotransferase 3A1)
- HS3ST3B1 (heparan sulfate-glucosamine 3-sulfotransferase 3B1)
- NRARP (NOTCH regulated ankyrin repeat protein)
- PAX2 (paired box 2)
- SEMA3E (semaphorin 3E)
- TBX2 (T-box transcription factor 2)
- TCF21 (transcription factor 21)
- TIE1 (tyrosine kinase with immunoglobulin like and EGF like domains 1)
- TMEM59L (transmembrane protein 59 like)
- WT1 (WT1 transcription factor)

Identifier: GO:0048754
Parent terms: is a tube morphogenesis; is a morphogenesis of a branching epithelium; part of epithelial tube morphogenesis
Child terms with annotated genes: branching involved in blood vessel morphogenesis (5); branching involved in ureteric bud morphogenesis (11); epithelial tube branching involved in lung morphogenesis (3); branching involved in lymph vessel morphogenesis (1)
